Organism: Rattus norvegicus
Source: Gene Ontology annotations
Aspect: molecular function
Evidence codes: NAS non-traceable author statement

Genes annotated directly (1):
- Mlxipl (MLX interacting protein-like): enables, NAS PMID:20025850

GO term: carbohydrate response element binding
Binding to a carbohydrate response element (ChoRE) found in the promoters of genes whose expression is regulated in response to carbohydrates, such as the triglyceride synthesis genes.
Identifier: GO:0035538
Synonyms: ChoRE binding
Parent terms: is a RNA polymerase II cis-regulatory region sequence-specific DNA binding
